Organism: Rattus norvegicus
Source: Rat Genome Database disease ontology annotations
Evidence codes: ISO sequence orthology

Genes annotated directly (1):
- Pdgfrb (platelet derived growth factor receptor beta): ISO from ClinVar PMID:25454926

Disease: myeloproliferative disorder with eosinophilia
A myeloproliferative neoplasm characterized by chronic proliferation of myeloid cells and eosinophilia in the peripheral blood and bone marrow that has material basis in a fusion of the ETV6 and PDGFRB genes formed by a translocation from chromosome 12 to chromosome 5q32.
Identifier: DOID:0111344
Synonyms: atypical Philadelphia-negative chronic myeloid leukemia; chronic myeloproliferative disorder with eosinophilia; Clonal Eosinophilia with Chronic Myeloproliferative Disorder; EMP; Eosinophils, Malignant Proliferation of; MPE
Parent terms: is a chronic myelomonocytic leukemia; is a myeloproliferative neoplasm; is a Eosinophilia; is a hypereosinophilic syndrome
